Organism: Mus musculus
Source: miEAA, miRTarBase mature

microRNAs (29):
- mmu-miR-3110-5p
- mmu-miR-292a-5p
- mmu-miR-302a-3p
- mmu-miR-291a-3p
- mmu-miR-384-5p
- mmu-miR-3085-3p
- mmu-miR-1964-5p
- mmu-miR-294-3p
- mmu-miR-190a-5p
- mmu-miR-105
- mmu-miR-3470b
- mmu-miR-295-3p
- mmu-miR-3087-3p
- mmu-miR-30c-5p
- mmu-miR-30e-5p
- mmu-miR-5127
- mmu-miR-1971
- mmu-miR-150-5p
- mmu-miR-30b-5p
- mmu-miR-3964
- mmu-miR-290a-5p
- mmu-miR-1981-5p
- mmu-miR-30a-5p
- mmu-miR-1191a
- mmu-miR-30d-5p
- mmu-miR-302d-3p
- mmu-miR-3064-5p
- mmu-miR-5125
- mmu-miR-302b-3p

microRNA set: Camk4
